signal recognition particle binding
Aspergillus nidulans FGSC A4, Gene Ontology annotations

Binding to a signal recognition particle.

Identifier: GO:0005047
Parent terms: is a ribonucleoprotein complex binding
Aspect: molecular function
Evidence codes: IBA biological aspect of ancestor; IEA electronic annotation

Genes annotated directly (2):
- ANIA_04043 (signal recognition particle subunit SRP68): enables, IBA; IEA
- ANIA_06627 (Signal recognition particle receptor subunit alpha): enables, IBA; IEA
